Gene set: GOMF_ACETYLTRANSFERASE_ACTIVATOR_ACTIVITY
Species: Mus musculus
Database: MSigDB 2026.2.Mm, GO molecular function
Description: acetyltransferase activator activity
Exact source: GO:0010698

Members (12):
Bcas3, Brpf1, Fnta, Fntb, Naa15, Naa16, Naa25, Nupr1, Pdcd5, Serinc1, Serinc2, Serinc5
